# hsa-miR-1298-5p

Organism: Homo sapiens
Source: DIANA-TarBase v9

Targets supported by Chimeric fragments (1):
- CFL2 (cofilin 2)

Targets supported by HITS-CLIP (190):
ABHD16A, ACTN1, ACTN2, ADGRB3, AHCYL1, AKAP9, ALMS1, ANKHD1, ANKHD1-EIF4EBP3, ANO3, APC, APLP2, ARL6IP5, ATP5PD, ATP6V0E1, ATP6V1B2, ATP6V1D, ATP6V1E1, AVL9, BBS10, BBS7, BIRC2, BIRC6, BLTP1, BRWD1,
C2CD5, CADPS2, CCDC85A, CDC42SE2, CDK5RAP2, CDK6, CITED2, CLSTN3, CLTB, CLTC, CNTN1, COPS4, CPLX1, CTNNA3, DBNDD2, DDB1, DDHD1, DNAH7, DNAJC10, DST, DYNC1H1, ECPAS, EFNA1, EIF2AK3, ELP1,
ENPP2, ENSG00000285635, EPAS1, EPB41L3, EPHA4, EPN2, EXOC5, FAM216A, FBXO8, FKBP15, FNDC3A, GABRB3, GALC, GPC4, GUCY1A2, HADHA, HERPUD2, HSP90AB1, HSPA4, HTRA1, ICA1, IL6ST, KDM6A, KIF1B, KIF1C,
KIF21A, KIF5A, KMT2C, KPNB1, LIG4, LMO2, LPIN1, LRIG2, LRRTM2, LSM4, MACF1, MAGI3, MAP2K1, MAP3K13, MARF1, MED7, MGAT1, MORC3, MPHOSPH8, MTFR1L, MTIF3, MTPN, MXI1, MYO1B, MYO5A,
NDRG3, NEFL, NOP14, NOVA2, NTRK2, NUP93, OCRL, OPA1, OSBPL1A, PAF1, PCDH8, PCDHA2, PDHA1, PIK3CA, PITPNA, PKN2, PLCH1, PLCL1, PLS3, PRKCA, PRPF40A, PTPN4, PTPRA, PUM1, RABGAP1,
RBBP4, RBM27, RBM27-POU4F3, RIMS2, RIOK3, RNF167, RPF2, RPL37, RUVBL1, RYR2, SAR1A, SCG3, SEC22B, SEC23B, SEC63, SEMA4C, SEPTIN7, SF3B2, SLC1A6, SLC25A24, SLC26A4, SLC30A6, SLC3A2, SLC44A1, SLC4A10,
SNAP47, SNX14, SNX2, SORL1, SPTAN1, STXBP3, SUCLG1, SV2B, SYNPO, SYS1-DBNDD2, TBC1D13, TENM3, TOP2B, TRIM9, TRMT1L, TXNRD3, U2SURP, UBR1, UCK2, UGP2, UQCC1, USP22, USP25, USP38, USP9Y,
UTRN, VAPA, VGLL4, VPS37A, VWA5A, WASHC4, WNK1, YTHDC1, YWHAB, YWHAQ, ZBTB41, ZEB2, ZFYVE9, ZMYND11, ZNF385D

Targets supported by HITS-CLIP, PAR-CLIP (6):
- SYNCRIP (synaptotagmin binding cytoplasmic RNA interacting protein)
- PSMD2 (proteasome 26S subunit ubiquitin receptor, non-ATPase 2)
- PSMB3 (proteasome 20S subunit beta 3)
- FGF2 (fibroblast growth factor 2)
- ZNF292 (zinc finger protein 292)
- ATP1A1 (ATPase Na+/K+ transporting subunit alpha 1)

Targets supported by PAR-CLIP (104):
ADAM10, ADCY2, ADGRL2, ANGPT1, ANKRD13C, AQR, ATP6V0D2, BPHL, BTF3L4, CCDC47, CCN2, CDKN1B, CHD4, COPS2, COX7C, CSNK1D, CTC1, CTNNAL1, CYP3A5, DDX23, DNAI2, DR1, EEF1G, EFTUD2, ENSG00000285404,
EOLA1, ERLIN2, ETF1, EWSR1, FADS2, FBXL5, FMR1, FSAF1, GCFC2, GCN1, GLTP, GORASP2, GPBP1, GRPEL2, H2AC25, HAPSTR1, HIST1H3B, HNRNPR, HOOK3, HSP90B1, IGF2BP2, IMPACT, INTS14, INTS15, JMJD1C,
KIF13A, KIF2A, KLHL14, KLHL28, LOC128125822, LPCAT1, MCM4, MGA, MIB2, MIER3, MOB4, MT-ATP6, MTMR14, NKX2-3, NOTCH2, NRBF2, NUCKS1, NUP107, PANK2, PANK3, PFAS, PLXNA2, PSMD3, RBFA, RC3H2,
REV3L, RHOA, RIOK2, RREB1, RTL8C, SACS, SF3B1, SFTPC, SNX6, SOCS4, SPINT2, SPRED1, STK38, STX7, TARS1, TIMMDC1, TRIM33, TRIM56, TRIM71, UGCG, ULK4, UPF2, USP9X, XRCC2, ZBTB1,
ZNF121, ZNF540, ZNF585A, ZNF770
